Organism: Homo sapiens
Source: ChEA3 tissue library, fibroblast
Content: genes co-expressed with the factor in samples of this tissue

Co-expressed genes (300):
FOSB, RASD1, PTPRE, C11orf96, EGR3, PNRC1, ATF3, TNFAIP3, CSRNP1, IER3, ZFP36, REPS2, JUNB, TGFB3, XIRP1, CXCL1, TSPAN7, ZFHX3, CH507-42P11.8, GUCY1A1, PDLIM3, IL6, MYH13, STUM, SLAMF8,
IRF8, PKNOX2, ENPEP, UBD, HOXC12, CDR1, NFKBIA, NR4A3, BHLHE41, NOD2, NR4A1, NFATC2, CXCL2, TNFSF10, ZC3H12A, VCAN, GEM, IL1A, TEX101, OR2I1, LCP2, JUN, HSPA6, LEF1, OAS2,
RNF19B, CDCP1, TRIB1, HLA-F, PAPPA, PER1, PFKFB3, FMO1, SPARCL1, DTX1, KIAA1217, BMP8B, COL6A5, SERPING1, KDM6B, COL10A1, PDE10A, OLFML2B, KLF10, TNN, ICAM1, IFI44L, EGR1, TNFAIP6, HES1,
LGALS3BP, EPSTI1, CSF3, HSPA7, FNDC1, C3, GBP5, PTPRB, CCR1, ZFPM2, APOL1, MMP11, ADAMTS12, MAFB, HTRA3, IFI27, FMOD, MMP13, SH2D2A, ZIC5, NR4A2, CTSS, ZPR1, CCL3, TYMP,
DUSP1, VEGFA, TSKU, BARX1, CEBPB, INHBA, NCOA7, GOLM1, TSPAN11, JUND, FNDC3B, LGALS9, F13A1, TDO2, RNF144A, LCP1, SUSD6, SERPINA9, CCN4, PARP14, PLCL1, C4A, HIVEP2, PI15, GLIS3,
FBXO32, CD74, HSPA1A, CXCL11, ITPRIP, YBX3, NCF4, SIK1, HAS1, HEYL, TREM1, MMP7, EGR2, CXCL13, MMP9, SPSB1, ASPN, XXBAC-BPG181B23.6, SPON1, DNAJB1, HLA-DRB4, SH3PXD2B, CXXC4, DLL1, BCL6,
HIVEP1, CHST15, NFATC1, HEY2, GBP2, BMP8A, PTGDR, KLF9, TPPP3, PMEPA1, TPBGL, MYF5, ADAMTS4, BTG2, SELP, PCDH19, GSG1L, IL1B, MTRNR2L10, TNIP1, CXCL9, GARIN4, KRTAP21-4P, CXCL10, RORA,
C1QTNF6, IGLV1-44, SAMSN1, LST1, RARRES1, PLXDC2, XAF1, BGN, GGT5, ZSWIM4, WT1, CCL2, POU3F3, MXD1, MEOX1, COL6A6, IFI44, ARC, FMNL3, ANTXR1, PAX7, KDM7A, LONRF3, UBE2QL1, DNAJA4,
HIVEP3, TNFSF11, SINHCAFP3, MAP3K8, PTPN12, CIMAP1B, CX3CL1, GFPT2, TENM4, EPYC, CFH, LDLRAD4, PDZRN4, PLEKHG1, GSC, NFKBIZ, XXBAC-BPG116M5.17, TAMALIN, ZFP36L1, NR1D1, SFRP4, IFIH1, MYCT1, ATXN7, AHR,
ERRFI1, AFAP1L2, TNFRSF21, TNS1, SOCS3, NAMPT, DDX60, BCL3, UNC5C, DTX3L, RAPH1, AEBP1, BST2, PPP1R15A, VCAM1, ERN1, FOS, ANO1, PPFIBP1, SAMHD1, RPL5P16, CHRDL2, SASH3, SH3RF2, ATF7,
IRF1, APBB2, MSC, PLEK, NTM, GUCY1B1, SNX10, RP11-777B9.5, CFB, RP11-686D22.10, AKAP13, CCKAR, PI3, NKD2, OAS3, AC023347.2, MRC1, GBP4, CASKP1, C2, IGHV5-51, F5, SLED1, RUNX1, IGLV3-25,
IFI30, PML, MYC, RARRES2, IGKV1-33, ARRDC2, ADGRF5, TSC22D3, SPRED2, GPR84, COL22A1, PRF1, HLA-DRA, HCK, TRPS1, C4B_2, KLF7, NDRG1, RGS1, PTGFRN, AC010184.1, C5orf46, SNAI1, IER2, GAREM1

Transcription factor: BHLHE40 (basic helix-loop-helix family member e40)
